Organism: Canis lupus familiaris
Source: Gene Ontology annotations
Aspect: biological process
Evidence codes: IBA biological aspect of ancestor; IEA electronic annotation

Genes annotated directly (3):
- SMPD2 (sphingomyelin phosphodiesterase 2): involved in, IBA
- SGPL1 (sphingosine-1-phosphate lyase 1): involved in, IBA; IEA
- VPS54 (VPS54 subunit of GARP complex): involved in, IEA

Further genes annotated to more specific terms (23):
ACER2, SMPD5, GBA2, SMPDL3B, SMPDL3A, GLB1, SMPD3, HEXA, GBA1, NEU3, SMPD4, GALC, HEXB, ASAH2, NEU1, GM2A, NEU4, NEU2, ASAH1, SMPD1, GLA, ACER1, GBA3

GO term: sphingolipid catabolic process
The chemical reactions and pathways resulting in the breakdown of sphingolipids, any of a class of lipids containing the long-chain amine diol sphingosine or a closely related base (a sphingoid).
Identifier: GO:0030149
Synonyms: sphingolipid breakdown; sphingolipid catabolism; sphingolipid degradation
Parent terms: is a sphingolipid metabolic process; is a lipid catabolic process
Child terms with annotated genes: sphingomyelin catabolic process (7); glycosphingolipid catabolic process (13); ceramide catabolic process (16)
